DNA replication initiation
Homo sapiens, miEAA, miRPathDB GO Biological process mature

microRNAs (11):
hsa-miR-1-3p, hsa-miR-103a-3p, hsa-miR-107, hsa-miR-144-5p, hsa-miR-15a-5p, hsa-miR-192-5p, hsa-miR-193b-3p, hsa-miR-215-5p, hsa-miR-34a-5p, hsa-miR-34b-5p, hsa-miR-503-5p
